# fetal erythroblastosis

Organism: Homo sapiens
Source: Harmonizome dataset DISEASES Text-mining Gene-Disease Association Evidence Scores
Set type: disease
Association: gene-disease associations from automated text-mining of biomedical literature
Measurement: association by text-mining

Genes (18):
RHCE RHD KEL EBF1 HBZ ABO HBG2 MNX1 POMC SAA1 INS ALB PPY EPO ADA TFRC HBE1 SHBG
